SURF4
Homo sapiens, miEAA, miRTarBase mature

microRNAs (82):
hsa-let-7a-5p, hsa-let-7b-5p, hsa-let-7c-5p, hsa-let-7d-5p, hsa-let-7e-5p, hsa-let-7f-5p, hsa-let-7g-5p, hsa-let-7i-5p, hsa-miR-1178-3p, hsa-miR-1234-3p, hsa-miR-1237-3p, hsa-miR-124-3p, hsa-miR-1248, hsa-miR-1294, hsa-miR-132-5p, hsa-miR-134-5p, hsa-miR-1539, hsa-miR-17-5p, hsa-miR-191-3p, hsa-miR-193a-5p, hsa-miR-193b-3p, hsa-miR-202-3p, hsa-miR-3118, hsa-miR-3141, hsa-miR-3159,
hsa-miR-3189-5p, hsa-miR-3200-3p, hsa-miR-34a-5p, hsa-miR-382-3p, hsa-miR-3918, hsa-miR-3934-3p, hsa-miR-3940-5p, hsa-miR-3943, hsa-miR-412-3p, hsa-miR-4315, hsa-miR-4316, hsa-miR-432-5p, hsa-miR-4458, hsa-miR-4500, hsa-miR-4507, hsa-miR-4514, hsa-miR-4645-5p, hsa-miR-4659a-3p, hsa-miR-4659b-3p, hsa-miR-4662a-5p, hsa-miR-4673, hsa-miR-4676-5p, hsa-miR-4677-3p, hsa-miR-4679, hsa-miR-4685-5p,
hsa-miR-4692, hsa-miR-4700-3p, hsa-miR-4733-3p, hsa-miR-4736, hsa-miR-4755-3p, hsa-miR-4778-3p, hsa-miR-483-3p, hsa-miR-5582-3p, hsa-miR-575, hsa-miR-582-3p, hsa-miR-627-5p, hsa-miR-665, hsa-miR-6757-5p, hsa-miR-6768-3p, hsa-miR-6808-5p, hsa-miR-6837-5p, hsa-miR-6868-3p, hsa-miR-6870-3p, hsa-miR-6893-5p, hsa-miR-6895-5p, hsa-miR-7107-5p, hsa-miR-744-5p, hsa-miR-769-5p, hsa-miR-8081, hsa-miR-874-5p,
hsa-miR-877-5p, hsa-miR-92a-3p, hsa-miR-93-3p, hsa-miR-937-5p, hsa-miR-940, hsa-miR-942-5p, hsa-miR-98-5p
